Organism: Homo sapiens
Source: Human Phenotype Ontology gene annotations

Genes with this phenotype in their diseases (13):
- KIF22 (kinesin family member 22): spondyloepimetaphyseal dysplasia with multiple dislocations (OMIM:603546)
- EIF2AK3 (eukaryotic translation initiation factor 2 alpha kinase 3): Wolcott-Rallison syndrome (OMIM:226980)
- GNPTAB (N-acetylglucosamine-1-phosphate transferase subunits alpha and beta): mucolipidosis type III, alpha/beta (OMIM:252600); mucolipidosis type II (OMIM:252500)
- TRPV4 (transient receptor potential cation channel subfamily V member 4): spondylometaphyseal dysplasia, Kozlowski type (OMIM:184252); Spondylometaphyseal dysplasia, Kozlowski type (ORPHA:93314, frequent)
- RSPRY1 (ring finger and SPRY domain containing 1): Progressive spondyloepimetaphyseal dysplasia-short stature-short fourth metatarsals-intellectual disability syndrome (ORPHA:457395, very frequent); progressive spondyloepimetaphyseal dysplasia-short stature-short fourth metatarsals-intellectual disability syndrome (OMIM:616723, 5/5)
- ALDH18A1 (aldehyde dehydrogenase 18 family member A1): hereditary spastic paraplegia 9A (OMIM:601162)
- RBM8A (RNA binding motif protein 8A): thrombocytopenia-absent radius syndrome (OMIM:274000, occasional)
- COL2A1 (collagen type II alpha 1 chain): spondylometaphyseal dysplasia Algerian type (OMIM:184253)
- COMP (cartilage oligomeric matrix protein): pseudoachondroplasia (OMIM:177170)
- NANS (N-acetylneuraminate synthase): spondyloepimetaphyseal dysplasia, Genevieve type (OMIM:610442)
- EXOC6B (exocyst complex component 6B): spondyloepimetaphyseal dysplasia with joint laxity, type 3 (OMIM:618395, 2/2)
- DYM (dymeclin): Dyggve-Melchior-Clausen disease (OMIM:223800, 2/2)
- SALL4 (spalt like transcription factor 4): IVIC syndrome (OMIM:147750)

Phenotype: Carpal bone hypoplasia
Underdevelopment of one or more carpal bones.
Identifier: HP:0001498
Synonyms: Hypoplasia of carpal bones; Hypoplastic carpal bones; Small carpal bones; Small carpals
Parent terms: is a Aplasia/Hypoplasia involving the carpal bones
